extracellular matrix protein binding
Bos taurus, Gene Ontology annotations

Binding to a protein that is part of an extracellular matrix.

Identifier: GO:1990430
Parent terms: is a protein binding
Aspect: molecular function
Evidence codes: IBA biological aspect of ancestor; IEA electronic annotation

Genes annotated directly (2):
- CD248 (CD248 molecule): enables, IBA
- ITGB8 (integrin subunit beta 8): enables, IEA
